# positive regulation of relaxation of smooth muscle

Organism: Rattus norvegicus
Source: Gene Ontology annotations
Aspect: biological process
Evidence codes: IDA direct assay

Any process that activates or increases the frequency, rate or extent of relaxation of smooth muscle.

Genes annotated directly (2):
- Npr3 (natriuretic peptide receptor 3): involved in, IDA PMID:9843699
- Pawr (pro-apoptotic WT1 regulator): involved in, IDA PMID:11015310

Further genes annotated to more specific terms (1):
Abcc8

Identifier: GO:1901082
Synonyms: activation of smooth muscle relaxation; positive regulation of smooth muscle relaxation; up regulation of relaxation of smooth muscle; up regulation of smooth muscle relaxation; up-regulation of relaxation of smooth muscle; up-regulation of smooth muscle relaxation
Parent terms: is a positive regulation of relaxation of muscle; is a regulation of relaxation of smooth muscle
Regulates: positively regulates relaxation of smooth muscle
Child terms with annotated genes: positive regulation of uterine smooth muscle relaxation (1)
